# MICROPHTHALMIA, SYNDROMIC 7

Organism: Homo sapiens
Source: Enrichr library DisGeNET
Set type: genes associated with a disease
Resource: https://www.disgenet.org

Genes (31):
- EWSR1 (EWS RNA binding protein 1)
- ERBB3 (erb-b2 receptor tyrosine kinase 3)
- DDIT3 (DNA damage inducible transcript 3)
- ERG (ETS transcription factor ERG)
- GLI1 (GLI family zinc finger 1)
- PORCN (porcupine O-acyltransferase)
- FUS (FUS DNA/RNA binding protein)
- CDK4 (cyclin dependent kinase 4)
- RN7SL263P (RNA, 7SL, cytoplasmic 263, pseudogene)
- MET (MET proto-oncogene, receptor tyrosine kinase)
- VPS13A (vacuolar protein sorting 13 homolog A)
- ARHGAP1 (Rho GTPase activating protein 1)
- IL24 (interleukin 24)
- HCCS (holocytochrome c synthase)
- HTC2 (hypertrichosis 2 (generalized, congenital))
- COX7B (cytochrome c oxidase subunit 7B)
- GOLPH3 (golgi phosphoprotein 3)
- CASP9 (caspase 9)
- CLCN4 (Cl-/H+ antiporter 4)
- METAP1 (methionyl aminopeptidase 1)
- HSP90AA1 (heat shock protein 90 alpha family class A member 1)
- EGFR (epidermal growth factor receptor)
- STARD13 (StAR related lipid transfer domain containing 13)
- RET (ret proto-oncogene)
- MOAP1 (modulator of apoptosis 1)
- PRG4 (proteoglycan 4)
- TP53 (tumor protein p53)
- TERT (telomerase reverse transcriptase)
- NDUFB11 (NADH:ubiquinone oxidoreductase subunit B11)
- ARHGAP6 (Rho GTPase activating protein 6)
- CD6 (CD6 molecule)
